Organism: Danio rerio
Source: Gene Ontology annotations
Aspect: molecular function
Evidence codes: IBA biological aspect of ancestor; IEA electronic annotation

Genes annotated directly (5):
- ryr2a (ryanodine receptor 2a (cardiac)): enables, IEA
- ryr1b (ryanodine receptor 1b (skeletal)): enables, IEA; IBA
- ryr1a (ryanodine receptor 1a (skeletal)): enables, IEA
- ryr2b (ryanodine receptor 2b (cardiac)): enables, IEA
- ryr3 (ryanodine receptor 3): enables, IEA; IBA

GO term: ryanodine-sensitive calcium-release channel activity
Enables transmembrane transfer of calcium ions from an intracellular store to the cytosol on induction by increased calcium concentration and is sensitive to the plant alkaloid ryanodine.
Identifier: GO:0005219
Parent terms: is a calcium-induced calcium release activity
